GO term: endothelial cell morphogenesis
Species: Danio rerio
Database: Gene Ontology annotations
Description: The change in form (cell shape and size) that occurs during the differentiation of an endothelial cell.
Identifier: GO:0001886
Parent terms: is a epithelial cell morphogenesis; part of endothelial cell development
Aspect: biological process
Evidence codes: IMP mutant phenotype

Genes annotated directly (4):
- krit1 (KRIT1 ankyrin repeat containing): acts upstream of or within, IMP PMID:18469344
- amotl2b (angiomotin like 2b): involved in, IMP PMID:24806444
- amotl2a (angiomotin like 2a): involved in, IMP PMID:24806444
- eng (endoglin): involved in, IMP PMID:28530658
